Congenital diaphragmatic hernia
Homo sapiens, PanelApp Australia gene panels (green: diagnostic grade; amber: borderline; red: low evidence)

This panel was developed and is maintained by VCGS and contains genes associated with syndromic and non-syndromic congenital diaphragmatic hernia. Note pathogenic variants in a broad range of genes have been ascertained in CDH cohorts (e.g. PMID 33461977), so a broader testing approach is recommended particularly in the perinatal period.

Parent terms: is a Dysmorphic and congenital abnormality syndromes

Genes on the panel (49):
- NSD1 (nuclear receptor binding SET domain protein 1): red, (monoallelic; Sotos syndrome 1, MIM# 117550) PMID:29966037
- SMC3 (structural maintenance of chromosomes 3): amber, (monoallelic; Cornelia de Lange syndrome 3, MIM# 610759)
- GPC3 (glypican 3): green, (x-linked; Simpson-Golabi-Behmel syndrome, type 1, MIM# 312870)
- NIPBL (NIPBL cohesin loading factor): green, (monoallelic; Cornelia de Lange syndrome 1, MIM# 122470)
- FBN1 (fibrillin 1): green, (monoallelic; Marfan syndrome, MIM#	154700) PMID:31829751 PMID:33461977
- CDKN1C (cyclin dependent kinase inhibitor 1C): red, (unknown; Beckwith-Wiedemann syndrome, MIM# 130650)
- RASA1 (RAS p21 protein activator 1): red, (monoallelic; Capillary malformation-arteriovenous malformation 1, MIM#	608354) PMID:33461977
- GATA6 (GATA binding protein 6): green, (monoallelic; GATA6-related congenital heart disease with or without pancreatic agenesis or neonatal diabetes MONDO:0100540) PMID:31301121
- PORCN (porcupine O-acyltransferase): green, (other; Focal dermal hypoplasia, MIM# 305600) PMID:25026905
- ABL1 (ABL proto-oncogene 1, non-receptor tyrosine kinase): green, (monoallelic; Congenital heart defects and skeletal malformations syndrome, MIM#	617602) PMID:33461977 PMID:28288113
- FOXP4 (forkhead box P4): amber, (monoallelic; Neurodevelopmental disorder; multiple congenital abnormalities) PMID:33110267
- BRCA2 (BRCA2 DNA repair associated): red, (biallelic; Fanconi anemia, complementation group D1, MIM#	605724)
- RAD21 (RAD21 cohesin complex component): green, (monoallelic; Cornelia de Lange syndrome 4, MIM# 614701) PMID:30125677
- DLL3 (delta like canonical Notch ligand 3): red, (biallelic; Spondylocostal dysostosis 1, autosomal recessive, MIM# 277300)
- MYRF (myelin regulatory factor): green, (monoallelic; Cardiac-urogenital syndrome, MIM#	618280) PMID:29446546 PMID:29446546
- HDAC8 (histone deacetylase 8): red, (x-linked; Cornelia de Lange syndrome 5, MIM# 300882) PMID:30614194 PMID:24403048
- LRP2 (LDL receptor related protein 2): green, (biallelic; Donnai-Barrow syndrome, MIM# 222448)
- CHD7 (chromodomain helicase DNA binding protein 7): amber, (monoallelic; CHARGE syndrome, MIM# 214800) PMID:17576576 PMID:24185968
- FREM1 (FRAS1 related extracellular matrix 1): amber, (biallelic; Congenital diaphragmatic hernia) PMID:32016392
- SLIT3 (slit guidance ligand 3): amber, (biallelic; Congenital diaphragmatic hernia MONDO:0005711, SLIT3-related) PMID:33933663
- ANKRD11 (ankyrin repeat domain 11): red, (monoallelic; KBG syndrome, MIM#	148050) PMID:33461977
- WNT7B (Wnt family member 7B): green, (biallelic; Pulmonary hypoplasia, Diaphragmatic anomalies, Anophthalmia/microphthalmia and Cardiac defects syndrome; Multiple congenital anomalies/dysmorphic features syndr) PMID:35790350
- KMT2D (lysine methyltransferase 2D): green, (monoallelic; Kabuki syndrome 1, MIM# 147920) PMID:33461977
- ZFPM2 (zinc finger protein, FOG family member 2): green, (monoallelic; Diaphragmatic hernia 3, MIM#	610187) PMID:16103912 PMID:17568391
- SPECC1L (sperm antigen with calponin homology and coiled-coil domains 1 like): green, (monoallelic; Opitz GBBB syndrome, type II, MIM#	145410) PMID:32954677
- PDHA1 (pyruvate dehydrogenase E1 subunit alpha 1): red, (x-linked; Pyruvate dehydrogenase E1-alpha deficiency, MIM#	312170) PMID:33461977
- PIGN (phosphatidylinositol glycan anchor biosynthesis class N): green, (biallelic; Multiple congenital anomalies-hypotonia-seizures syndrome 1, 614080) PMID:24852103
- PBX1 (PBX homeobox 1): green, (monoallelic; Congenital anomalies of kidney and urinary tract syndrome with or without hearing loss, abnormal ears, or developmental delay, MIM# 617641) PMID:28566479 PMID:29036646
- EFNB1 (ephrin B1): green, (other; Craniofrontonasal dysplasia, MIM# 304110; Diaphragmatic hernia) PMID:32022998 PMID:30469162
- LONP1 (lon peptidase 1, mitochondrial): red, (monoallelic; Congenital diaphragmatic hernia) PMID:34547244
- FOXP1 (forkhead box P1): red, (monoallelic; Mental retardation with language impairment and with or without autistic features, MIM#	613670) PMID:33461977
- MCPH1 (microcephalin 1): red, (biallelic; Microcephaly 1, primary, autosomal recessive, MIM#	251200) PMID:33461977
- ALG12 (ALG12 alpha-1,6-mannosyltransferase): amber, (biallelic; Congenital disorder of glycosylation, type Ig, MIM#	607143) PMID:33461977
- FOXC2 (forkhead box C2): red, (monoallelic; Lymphedema-distichiasis syndrome, MIM#	153400) PMID:33461977 PMID:27663689
- SMARCA4 (SWI/SNF related BAF chromatin remodeling complex subunit ATPase 4): red, (monoallelic; Coffin-Siris syndrome 4, MIM#	614609) PMID:33461977
- TRRAP (transformation/transcription domain associated protein): red, (monoallelic; Developmental delay with or without dysmorphic facies and autism, MIM#	618454) PMID:30827496
- STRA6 (signaling receptor and transporter of retinol STRA6): green, (biallelic; Microphthalmia, syndromic 9, MIM# 601186) PMID:26373900 PMID:22686418
- RLIM (ring finger protein, LIM domain interacting): green, (x-linked; Tonne-Kalscheuer syndrome, MIM#	300978) PMID:29728705 PMID:25735484
- PLS3 (plastin 3): green, (x-linked; Diaphragmatic hernia 5, X-linked, MIM# 306950) PMID:37751738
- EFEMP2 (EGF-like fibulin extracellular matrix protein 2): green, (biallelic; Cutis laxa, autosomal recessive, type IB, MIM#	614437) PMID:30140196 PMID:21563328
- OFD1 (OFD1 centriole and centriolar satellite protein): amber, (x-linked; Simpson-Golabi-Behmel syndrome, type 2, MIM# 300209) PMID:16783569 PMID:27589329
- HCCS (holocytochrome c synthase): green, (x-linked; Linear skin defects with multiple congenital anomalies 1, MIM# 309801)
- WT1 (WT1 transcription factor): green, (monoallelic; Denys-Drash syndrome, MIM# 194080)
- SMC1A (structural maintenance of chromosomes 1A): amber, (x-linked; Cornelia de Lange syndrome 2, MIM# 300590)
- KDM6A (lysine demethylase 6A): amber, (x-linked; Kabuki syndrome 2, MIM# 300867)
- MED12 (mediator complex subunit 12): green, (x-linked; MED12-related disorders; Hardikar syndrome, OMIM # 301068)
- SETD5 (SET domain containing 5): green, (monoallelic; Intellectual developmental disorder, autosomal dominant 23 MIM#615761) PMID:24680889
- NR2F2 (nuclear receptor subfamily 2 group F member 2): green, (monoallelic; Congenital heart defects, multiple types, 4, MIM#	615779) PMID:29570242 PMID:29966037
- RARB (retinoic acid receptor beta): green, (both monoallelic and biallelic; Microphthalmia, syndromic 12, MIM#	615524) PMID:24075189 PMID:22686418
